GO0001568 blood vessel development
Mus musculus, miEAA, miRWalk GO mature

microRNAs (37):
- mmu-miR-9-5p
- mmu-miR-20a-5p
- mmu-miR-362-5p
- mmu-miR-27b-3p
- mmu-miR-29a-3p
- mmu-miR-29b-3p
- mmu-miR-15a-5p
- mmu-miR-31-5p
- mmu-miR-34b-5p
- mmu-miR-137-3p
- mmu-miR-20b-5p
- mmu-miR-93-5p
- mmu-miR-26a-5p
- mmu-miR-363-3p
- mmu-miR-150-5p
- mmu-miR-24-3p
- mmu-miR-486a-5p
- mmu-miR-451a
- mmu-miR-340-5p
- mmu-miR-124-3p
- mmu-let-7b-5p
- mmu-miR-153-3p
- mmu-miR-106b-5p
- mmu-miR-182-5p
- mmu-miR-297a-5p
- mmu-miR-758-3p
- mmu-miR-19b-3p
- mmu-miR-425-5p
- mmu-miR-181a-5p
- mmu-miR-139-5p
- mmu-miR-16-5p
- mmu-miR-17-5p
- mmu-miR-210-3p
- mmu-miR-223-3p
- mmu-miR-184-3p
- mmu-miR-375-3p
- mmu-miR-149-5p
